Organism: Homo sapiens
Source: miEAA, miRPathDB GO Molecular function mature

microRNAs (2):
- hsa-miR-1284
- hsa-miR-425-5p

microRNA set: phosphatidylinositol phosphate 5-phosphatase activity
